# Transcriptional Regulation by NPAS4

Organism: Rattus norvegicus
Source: Reactome, Enrichment Map gene sets
Note: members projected from human orthologs

Genes (5):
- Arnt (aryl hydrocarbon receptor nuclear translocator)
- Bmal1 (basic helix-loop-helix ARNT like 1)
- Npas4 (neuronal PAS domain protein 4)
- Maged1 (MAGE family member D1)
- Arnt2 (aryl hydrocarbon receptor nuclear translocator 2)

Identifier: 10187053
